microRNA set: telomerase RNA stabilization (GO:0090669)
Species: Mus musculus
Database: miEAA, GO Annotations indirect mature

microRNAs (21):
mmu-miR-105, mmu-miR-150-5p, mmu-miR-17-5p, mmu-miR-1896, mmu-miR-1971, mmu-miR-1981-5p, mmu-miR-291a-3p, mmu-miR-294-3p, mmu-miR-295-3p, mmu-miR-302a-3p, mmu-miR-302b-3p, mmu-miR-302d-3p, mmu-miR-3087-3p, mmu-miR-3110-5p, mmu-miR-329-3p, mmu-miR-3470b, mmu-miR-362-3p, mmu-miR-378a-3p, mmu-miR-434-3p, mmu-miR-5125, mmu-miR-5127
